Transcription factor: JDP2 (Jun dimerization protein 2)
Species: Homo sapiens
Database: ChEA3 tissue library, osteoblast
Content: genes co-expressed with the factor in samples of this tissue

Co-expressed genes (300):
ZCCHC24, OS9, AKNA, NID1, SLC35E2B, GLI3, STIM1, FMO4, MKNK2, KIAA1614, HR, MRC2, MAN2B1, RAB3IL1, CTBP2, MAP2K5, ZHX3, SLC8B1, MFAP4, MTSS2, SLC27A3, LAMA2, RGL1, C1QTNF6, MKX,
HTRA1, CNOT12, MEGF8, SIAH2, GAA, GAS1, PNMA8B, THRA, SYNE3, LAMB2, FOXO3, SLC9A9, LRP1, PLAC9, PLD3, TNRC18, NAPRT, ARHGAP26, TSPAN32, FASTK, CUEDC1, CACNB2, NADK, SERPINF1, RUNX1T1,
FBXL7, SLIT3, RAMP1, SLC6A9, PDGFD, ATP8B2, B3GNT9, LRFN4, NUMBL, CALHM2, CTDSP2, ZNF575, RARA, KLF15, TSC22D3, BCL6, COL11A1, FBLN5, CTDSPL, SLC2A9, PDE4A, RP11-1277A3.2, IL1R1, PCDHGA10, CDIPT,
TNFRSF1A, FOXO1, SKOR1, CPZ, TNS2, SKI, COL3A1, NFIA, FAM110B, SVEP1, ASS1, ANGPTL2, SGCE, PPP1R3F, ADGRA2, HDAC7, CTDSP1, MGP, CERS6, ADARB1, ZFTA, HSPG2, RPS6KA2, CAT, UBE3B,
PPARG, PCDHGB6, PIK3R1, HERPUD2, TCF7L2, R3HDM2, JAZF1, BOC, LBH, CDC42EP5, COL1A1, TMEM184C, SMARCA2, PDGFRB, SLC2A10, LEPROT, TMEM79, ZNF497, PACS2, GSN, PCOLCE, VGLL4, ZBTB7A, SPON2, RP11-106M3.2,
NR2F1, CD81, PCDHB5, NCK2, UST, AEBP1, ALDH2, SUSD6, PTX3, TSSK6, NUDT18, AKR1C2, ARSA, GGT5, PAPLN, PILRA, FZD1, TMTC1, TMEM129, SSPOP, LRRC8D, IGF2BP2, WASF3, ARHGAP6, CCND3P1,
RFTN1, GDPD5, DRD4, SNX18, HAND2, CREBBP, SRPX, PIK3R2, FYRD1, PER1, ITPKC, CILP, TBL1X, TIMP4, ZBTB22, CD302, MMP7, KLF13, HOXD11, ZFP36L2, ELANE, TMEM176B, TPCN1, FAM20A, NCK1,
SCRG1, HEMK2, ZNF608, CDC20P1, GRAMD4, MID1IP1, ERMP1, NPHP3-ACAD11, RAD52, AHCYL1, PRX, HDAC5, MTHFSD, ZNF865, NFIX, CACFD1, ROR2, COL21A1, PDZRN3, ARID1B, TBC1D20, IMPA2, TNS3, PLEKHH3, AC066615.1,
MTHFR, ZNF362, KAZALD1, TRIB3, SMPDL3A, HS3ST4, ZFP36L1, HOXA11, CYBRD1, IQCN, GPM6B, SMAD6, TSPAN4, CDC42BPA, HS6ST1P1, TTC28, MAN1A1, MAOA, MARVELD1, CST3, ZBTB16, SNX19, TBKBP1, RP11-211G3.2, ADAMTSL4,
CCDC102A, MEIS3, EDA2R, ZNF517, CPQ, SCN1B, GPX3, ANGPT1, TBX19, LTBP4, SCX, DLG3, AKAP13, LAMP1, PTPRA, DNAJC1, TMEM176A, FOXN3, KIRREL1, GCLC, SH3RF3, STON1, GCC1, CNPY4, HSD17B1P1,
PIP5K1C, LRRC56, RP11-162P23.2, IL3RA, FBLN1, TSPAN8, DCN, COL12A1, TMEM250, TTC17, UBE2H, CILP2, CASP5, FKBP7, TBC1D16, FAM53B, LAYN, MUM1, ELF1, AC002310.11, STEAP4, C1R, C6orf89, POM121L3P, DLG5,
HOXD10, MPZL1, ZFP36, TWIST1, IFITM2, CFD, PCDHGA3, ACSS1, WEE1, PPIC, RSPO1, CAMKK2, POU6F1, CTSA, CYP2T1P, C1S, PKD1, WDR19, SLC9B2, AC234582.2, IGFBP4, ZNF446, KDSR, RERG, MED13L
